AKT3 (Homo sapiens): relations recorded in MSigDB transcription factor motif sets

AKT3 has its expression controlled by BACH1; BACH2; ETV4; FOXA1; FOXO4; ITGAL; JUN; LEF1; MAF; NFE2; NFE2L2.